Drug targets in DrugBank (Homo sapiens), target genes, then the drug

ACE, MME: Ilepatril
ACE: Imidapril
ACE, AKR1B1: Isoquercetin
ACE, REN: Lisinopril
ACE: Moexipril
ACE: Moexiprilat
ACE, GBA1, SIGLEC7, ACHE, IGHG1: N-acetyl-alpha-D-glucosamine
ACE, MME: Omapatrilat
ACE, SFRP4: Perindopril
ACE: Quinapril
ACE, BDKRB1: Ramipril
ACE: Rescinnamine
ACE: Spirapril
ACE: Temocapril
ACE: Trandolapril
ACE: Zofenopril
ACE: beta-D-Ribopyranose
ACE2: N-(2-Aminoethyl)-1-aziridineethanamine
ACHE: (3,4,8b-Trimethyl-3-oxido-2,3a-dihydro-1H-pyrrolo[2,3-b]indol-3-ium-7-yl) N-(2-ethylphenyl)carbamate
ACHE: (4aS,6R,8aS)-11-[8-(1,3-Dioxo-1,3-dihydro-2H-isoindol-2-yl)octyl]-6-hydroxy-3-methoxy-5,6,9,10-tetrahydro-4aH-[1]benzofuro[3a,3,2-ef][2]benzazepin-11-ium
ACHE: (9S)-9-[(8-AMMONIOOCTYL)AMINO]-1,2,3,4,9,10-HEXAHYDROACRIDINIUM
ACHE: (R)-tacrine(10)-hupyridone
ACHE: (S)-tacrine(10)-hupyridone
ACHE: 1-BENZYL-4-[(5,6-DIMETHOXY-1-INDANON-2-YL)METHYL]PIPERIDINE
ACHE: 1-Deoxy-1-Thio-Heptaethylene Glycol
ACHE: 1-[3-({[(4-AMINO-5-FLUORO-2-METHYLQUINOLIN-3-YL)METHYL]THIO}METHYL)PHENYL]-2,2,2-TRIFLUOROETHANE-1,1-DIOL
ACHE: 2-[4-(DIMETHYLAMINO)PHENYL]-6-HYDROXY-3-METHYL-1,3-BENZOTHIAZOL-3-IUM
ACHE: 3,6,9,12,15-Pentaoxaheptadecane
ACHE: 3,8-Diamino-6-Phenyl-5-[6-[1-[2-[(1,2,3,4-Tetrahydro-9-Acridinyl)Amino]Ethyl]-1h-1,2,3-Triazol-4-Yl]Hexyl]-Phenanthridinium
ACHE: 3,8-Diamino-6-Phenyl-5-[6-[1-[2-[(1,2,3,4-Tetrahydro-9-Acridinyl)Amino]Ethyl]-1h-1,2,3-Triazol-5-Yl]Hexyl]-Phenanthridinium
ACHE: 3-Chloro-9-Ethyl-6,7,8,9,10,11-Hexahydro-7,11-Methanocycloocta[B]Quinolin-12-Amine
ACHE: Ambenonium
ACHE, BCHE: Demecarium
ACHE: Diethylene glycol diethyl ether
ACHE: Dimetacrine
ACHE, BCHE: Echothiophate
ACHE, BCHE: Edrophonium
ACHE: Ganstigmine
ACHE: Huperzine A
ACHE: Huperzine B
